GO term: heparan sulfate proteoglycan biosynthetic process
Species: Macaca mulatta
Database: Gene Ontology annotations
Description: The chemical reactions and pathways resulting in the formation of heparan sulfate proteoglycans, which consist of a core protein linked to a heparan sulfate glycosaminoglycan. The heparan sulfate chain is composed of the repeating disaccharide unit beta-(1,4)-N-acetyl-D-glucosamine-alpha-(1,4)-hexuronic acid, the former being either sulfated or deacetylated on its amino group as well as sulfated on one of its hydroxyl groups, and the latter being e a mixture of sulfated and nonsulfated D-glucuronic and L-iduronic acids. Heparan sulfate chains are covalently linked to serine/threonine residues (O-linked) of the core protein via a tetrasaccharide linker sequence (xylose-galactose-galactose-glucuronate).
Identifier: GO:0015012
Synonyms: heparan sulfate proteoglycan anabolism; heparan sulfate proteoglycan biosynthesis; heparan sulfate proteoglycan formation; heparan sulfate proteoglycan synthesis; heparan sulphate proteoglycan biosynthesis; heparan sulphate proteoglycan biosynthetic process
Parent terms: is a proteoglycan biosynthetic process; is a heparan sulfate proteoglycan metabolic process; is a protein O-linked glycosylation via xylose
Aspect: biological process
Evidence codes: IBA biological aspect of ancestor; IEA electronic annotation

Genes annotated directly (3):
- HS6ST3 (heparan sulfate 6-O-sulfotransferase 3): involved in, IBA
- HS2ST1 (heparan sulfate 2-O-sulfotransferase 1): involved in, IBA
- HS6ST1 (heparan sulfate 6-O-sulfotransferase 1): involved in, IBA

Genes annotated directly: involved in, IEA (15):
- EXTL1 (exostosin like glycosyltransferase 1)
- HS3ST1 (heparan sulfate-glucosamine 3-sulfotransferase 1)
- EXTL3 (exostosin like glycosyltransferase 3)
- EXT1 (exostosin glycosyltransferase 1)
- HS3ST3A1 (heparan sulfate-glucosamine 3-sulfotransferase 3A1)
- EXT2 (exostosin glycosyltransferase 2)
- B3GALT6 (beta-1,3-galactosyltransferase 6)
- HS3ST5 (heparan sulfate-glucosamine 3-sulfotransferase 5)
- HS3ST4 (heparan sulfate-glucosamine 3-sulfotransferase 4)
- HS3ST6 (heparan sulfate-glucosamine 3-sulfotransferase 6)
- LOC114673061
- NDST1 (N-deacetylase and N-sulfotransferase 1)
- XYLT2 (xylosyltransferase 2)
- HS3ST2 (heparan sulfate-glucosamine 3-sulfotransferase 2)
- UGDH (UDP-glucose 6-dehydrogenase)

Genes annotated directly: involved in, IBA; IEA (6):
GLCE HS6ST2 NDST2 NDST3 NDST4 XYLT1
